RBM34
Homo sapiens, miEAA, miRTarBase mature

microRNAs (3):
- hsa-miR-183-5p
- hsa-miR-30a-5p
- hsa-let-7b-5p
